Set: Dexamethasone Induced Osteoporosis
Species: Homo sapiens
Database: Enrichr library Elsevier Pathway Collection
Set type: genes taking part in a curated pathway
Resource: http://www.transgene.ru/disease-pathways/

Genes (21):
- AKT1 (AKT serine/threonine kinase 1)
- BGLAP (bone gamma-carboxyglutamate protein)
- CSF1 (colony stimulating factor 1)
- CTNNB1 (catenin beta 1)
- DKK1 (dickkopf Wnt signaling pathway inhibitor 1)
- EP300 (EP300 lysine acetyltransferase)
- LRP5 (LDL receptor related protein 5)
- LRP6 (LDL receptor related protein 6)
- NR3C1 (nuclear receptor subfamily 3 group C member 1)
- RUNX2 (RUNX family transcription factor 2)
- SGK1 (serum/glucocorticoid regulated kinase 1)
- SMAD2 (SMAD family member 2)
- SMAD3 (SMAD family member 3)
- SMAD4 (SMAD family member 4)
- SOST (sclerostin)
- SP7 (Sp7 transcription factor)
- TGFBR1 (transforming growth factor beta receptor 1)
- TNFRSF11A (TNF receptor superfamily member 11a)
- TNFRSF11B (TNF receptor superfamily member 11b)
- TNFSF11 (TNF superfamily member 11)
- TP53 (tumor protein p53)
